Relations of Homo sapiens MIR924HG in curated interaction databases, through Pathway Commons

MIR924HG interacts with SOCS1 (BioGRID) [PMID 32831137].